Organism: Homo sapiens
Source: ChEA3 tissue library, fibroblast
Content: genes co-expressed with the factor in samples of this tissue

Co-expressed genes (300):
SUMO2P19, WNT8B, RP11-557B9.1, TPTE2P4, SHISA2, KB-1517D11.2, ANKRD36P1, USP44, SAP18P1, CXADR, RP11-93K22.1, RP11-331H13.1, SNRPN, CRIP3, L1TD1, STRBP, P2RY1, SCG3, ESRP1, MYCN, GRID2, SINHCAF, FAM169A, CAMKV, LIN28A,
TRIM71, SALL2, MAL2, PHC1, LCK, HOOK1, AIF1L, AASS, LIN28B, JARID2, GABRB3, TTC9, MAP7, CD24, KDF1, SALL4, CRIPTO, SEPHS1, TERF1, TAFA4, IGF2BP1, CCDC88C, ADD2, ACVR2B, RP11-427P5.3,
KLKB1, TC2N, VWDE, CECR2, VASH2, BEND4, ZFP42, ANKRD18CP, TET1, SORL1, IQGAP2, SYT4, KIF21B, JADE1, FHIP1A, NKAIN1, CHD7, HTR7, POLR3G, RP11-255H23.2, WNK3, JPH1, PCDHA11, NR6A1, FGFBP3,
TUNAR, PROM1, SLC7A3, RIMS4, N4BP3, CNMD, FZD3, F11R, ADGRV1, CBLC, IGSF1, FGFR2, PROKR1, SYT6, AP1M2, PLA2G3, MED12L, UNC13A, GLDC, PHF21B, ZDHHC22, SEMG1, TMEM125, DENND1C, CDS1,
NLGN4X, POU2F1, BNIP3P9, CGNL1, GCNT2, STK26, LRRN1, KCNQ2, PRKCB, RP5-862P8.2, KLHDC7A, KCNG3, KCNK5, PRKCQ, PLEKHG4B, VRTN, NELL2, DUSP16, TRIM24, PREX2, DGKK, IGSF21, RBM47, TMEM151B, PTPRZ1,
PROKR2, FNBP1L, FHDC1, CHST4, RAB3C, ZNF204P, TCF15, CRABP1, RASL11B, CBX2, EPB41L4B, UGT3A2, ARFGEF3, EPHA1, SYT2, GRIP1, JMJD1C, TEX15, HTR2C, GPRIN2, CCND2, COBL, SPTSSB, FGF19, TUBB2B,
ZNF462, PAIP2B, PIM2, NANOG, EPCAM, GAL3ST3, CCM2L, SEMA6A, NLN, DNMT3B, GABRA5, TDRP, MAPK4, WNK2, KDR, RAB11FIP4, IGF2BP3, NUDT10, HLA-DPB2, PSIP1, CACNA1B, ANKRD34B, MAP3K9, IGSF9B, ZNF678,
PLCH1, CCNB1IP1, KLHL23, CRMP1, RP11-554D14.2, ZIC2, HSD11B2, TENT5B, ACTN3, BEX5, KDM6A, PAK1, WSCD1, TMEM132B, CRYBG2, UGP2, MAT1A, RYR2, DCAF12L1, ZNF423, MBTD1, KDM1A, ENTREP1, SBK1, PPM1E,
TCEAL2, PCDH1, ZNF732, LRBA, NASP, RCOR2, RIMS3, PRSS45P, CDH3, SMPDL3B, CALB1, SET, NAP1L2, HPN, GRK3, INPP5F, MDN1, SEPTIN3, LRRC8B, IGDCC3, EPHX3, NMRK2, FABP6, TSTD1, APELA,
RESF1, IL17RD, KDM5B, PALD1, ZNF525, CLDN6, PDE7A, HOMER1, CLDN7, HCN4, MEX3A, ST6GALNAC3, DSG2, PHLPP1, LRATD2, ADCY2, GLS2, GRIK5, SPINT1, CYYR1, ARID3B, ATP1A3, KIRREL2, DAZL, SLC16A1,
HSD17B4, CDH1, NIPSNAP1, GPR139, PDZD4, AFDN, NRXN1, RCC2, FAR2P2, SEMA4D, XKR7, PELI1, CACNA2D2, LHFPL4, LARGE2, FAM124A, ZSCAN10, PCDHA12, YBX2, GPR19, PAWR, SYT3, NSUN7, CDCA4P1, PNMA3,
HMGCR, MYO5C, B3GNT7, CCDC172, NECTIN1, GALNT17, VANGL2, ADAM22, NLRP2, PPM1H, AQP4, GABRQ, CACNG5, KLHL4, ROR1, FGFR4, SPTBN2, ZNF93, JPH4, NKX1-2, DEPDC1B, C13orf42, SMARCC1, ADRA2B, CHST8

Transcription factor: ZMAT4 (zinc finger matrin-type 4)
